Set: Creatine metabolism
Species: Homo sapiens
Database: Harmonizome dataset Reactome Pathways 2024
Link: https://reactome.org/PathwayBrowser/#/R-HSA-71288
Set type: pathway
Association: protein-pathway associations from curated pathways
Measurement: association by literature curation

Genes (10):
CKMT2 GAMT CKMT1A CKM GATM SLC6A12 CKB SLC6A11 SLC6A7 SLC6A8
